Carnitine Metabolism R-HSA-200425
Homo sapiens, Enrichr library Reactome 2022

Set type: genes taking part in a curated pathway
Resource: https://reactome.org/download-data

Genes (11):
CPT1A, CPT2, MID1IP1, PPARD, PRKAA2, PRKAB2, PRKAG2, RXRA, SLC22A5, SLC25A20, THRSP
